GO term: tubulin N-terminal-methionine acetyltransferase activity
Species: Schizosaccharomyces pombe
Database: Gene Ontology annotations
Description: Catalysis of the reaction: acetyl-CoA + N-terminal L-methionyl-[tubulin] = CoA + H+ + N-terminal N(alpha)-acetyl-L-methionyl-[tubulin]. The N-terminus of both alpha- and beta-tubulin are acetylated.
Identifier: GO:0120519
Synonyms: tubulin N-terminal N-acetyltransferase activity
Parent terms: is a protein-N-terminal amino-acid acetyltransferase activity
Aspect: molecular function
Evidence codes: IBA biological aspect of ancestor

Genes annotated directly (1):
- SPOM_SPBC577.03C (GCN5-related N-acetyltransferase): enables, IBA
